# increased ovary adenoma incidence

Organism: Mus musculus
Source: Mouse Genome Informatics, Mammalian Phenotype annotations of single-gene genotypes

greater than the expected number of a benign epithelial neoplasm with a glandular organization arising in the ovary, occurring in a specific population in a given time period

Genes whose perturbation gives this phenotype (2):
- Mcm8 (minichromosome maintenance 8 homologous recombination repair factor): Mcm8<tm1.1Geno>/Mcm8<tm1.1Geno> PMID:22771120
- Cdk5rap2 (CDK5 regulatory subunit associated protein 2): Cdk5rap2<an>/Cdk5rap2<an>

Identifier: MP:0013539
Parent terms: is a increased ovary tumor incidence; is a increased adenoma incidence
